# IRX2 (iroquois homeobox 2)

Organism: Homo sapiens
Source: ChEA3 tissue library, osteoblast
Content: genes co-expressed with the factor in samples of this tissue

Co-expressed genes (300):
IRX2-DT, IRX1, TTC7A, TGM2, LAMA4, OSBPL5, VASN, AP5B1, MOB3C, IQCE, WDR55, BIN3, NFATC4, GPR153, CXCL12, MXRA8, TMEM140, RPL3P3, PTPRN2, FTH1P3, WASHC2A, TNRC18, PPP1R9B, GJD3, CYBC1,
STAT6, TBX2, LZTS2, CCDC71L, TNFRSF14, PLEKHM2, CYB561, TRIM8, NLRC5, IFI30, SETD1B, B3GNT9, ADCY4, SLC16A5, SBNO2, TAPBP, ZBTB7A, TCIRG1, ZDHHC7, CALHM2, CCDC74B, PTBP1P, RPL3P7, ZNF746, TGFBR3,
ZCCHC2, CDK20, AC136352.3, EEF1GP1, MAU2, RARG, S1PR2, SAFB2, FAM20C, CTSA, HLA-H, FHIP2B, SHROOM1, RAB36, SAMD4B, KANK1, HSP90B3P, NAGPA, LTBR, ENGASE, CALCOCO1, NAALADL1, AC108925.1, FOXF2, TTC8,
MTMR9LP, ALDH3B1, PRICKLE3, RP11-371A22.1, GIGYF1, ATXN7L1, TRPV4, WDR81, SLC26A11, CD248, SLC7A8, ZSWIM8, GAK, HCG4P11, RHBDF1, TPT1P9, HCG4P7, SLCO3A1, CTD-2165H16.3, STAT5A, CHRM2, EIF4A2P3, CTD-2666L21.3, HEXB, ARHGEF10L,
FTH1P10, POM121L9P, EEF1A1P28, MAP3K12, KATNIP, UNC93B2, GORASP1, HOXC11, FAM86HP, MEIS1, DDIT4L, AEBP1, RP11-958N24.1, TBX3, IL17RA, FAS, ABCC3, RGL3, FOXQ1, CTD-2021A8.2, TMEM119, FAM111A, SDF4, SERPINE2, RP11-288E14.2,
NINL, LRP10, PCNX3, ACE, SGSH, VPS26C, CTD-2054N24.1, TECPR1, UBA7, CSF1, BHMT2, SHOX, TMEM127, TIMP1, SELENON, CLIP2, CPXM2, GPX1P2, GALNS, TRANK1, STAT2, PRR5, GPSM1, AP000347.4, IL16,
SLC17A9, APPL2, GOLGA6L3P, CLCN7, CCDC149, GSTM5, APOL1, ASB6, CH17-472G23.4, CLDN15, AC023274.6, UAP1L1, SMPD1, FBXO31, AC069368.3, ARHGAP27, SHROOM3, DRAM1, TMEM63A, TSC1, CCDC74A, SNX19P2, CARD9, SCPEP1, AKR1B1P1,
CTD-2021A8.3, SUCLA2P1, C1RL, DGKQ, HLA-E, STEAP1, SERPINH1P1, DGLUCY, RPS15P5, RP11-231C18.3, RP11-548K12.10, APBB1IP, PLEKHM1, MROH1, IRS1, RP11-983G14.3, CNN2P1, CAPN3, MAVS, GSTK1, TXLNB, ZC3H7B, NBPF2P, PSG9, TRIM25,
HNRNPA1P32, RPL3P2, MICALL2, WASH2P, LZTR1, RP1-241P17.4, EEF1A1P38, FCHSD1, VPS9D1, ALG1L3P, RPL19P20, LRP3, LIMK1, TBX4, GRN, CARMIL1, RP11-288H12.3, EEF1A1P10, RPS8P10, IFT140, GRAMD4, PSG4, DPP7, PTPN18, KDM2A,
GLMP, PGM5P4, AP000347.2, RP11-159H22.1, OSR1, TCEA3, PDZRN3, LRRC73, HMGN2P36, MAMDC4, CRTC1, EEPD1, CTD-2545G14.7, CTA-351J1.1, AGPAT3, ARAP1, AKAP17A, PLA2G6, PBX1, C1S, MMP14, SLC61A1, CLDN23, YJU2B, TBX5,
PCDH8, ATG16L2, GRINA, NFKB1, ZDHHC8, DAB2IP, TECPR2, RPS4XP22, GRIN2D, SALL1, TYMP, FBXL8, F10, AC018738.2, RCN1P2, XXBAC-BPG246D15.9, EEF1A1P17, TNFAIP2, GLRXP3, CROCC, EPN2, RUFY1, POLM, PRCP, HLA-C,
SLC35F6, HECTD3, ZNF316, PPP1R37, CTC-232H10.1, AC009477.7, PSG11, GBP2, SVIL2P, RP11-805F19.4, APLP2, TBC1D2, EEF1A1P1, HOXD12, RARRES1, FBXL12, RP11-78F17.3, ELL, ANKRD35, PLA2G5, POR, PAQR7, FLCN, TAF1C, RPL13AP23
